# Palmitic Acid

Organism: Homo sapiens
Source: Harmonizome dataset CTD Gene-Chemical Interactions
Set type: chemical
Association: gene-chemical associations by manual literature curation
Measurement: association by literature curation

A straight-chain, sixteen-carbon, saturated long-chain fatty acid. (Chemical Entities of Biological Interest Ontology, CHEBI_15756)

Genes (35):
FAS, FASN, INS, GCG, MAPK14, MAPK1, EDN1, PTPN1, SIRT1, CASP3, ABCE1, RNASEL, SORT1, CASP7, AKT1, MAPK3, BMAL1, TP53, PPARA, PDX1, FOXO1, UCP2, IRF3, GLRX, MAPK8,
TNF, NFKBIA, NOS3, TBC1D1, CLOCK, SLC25A20, IRS2, RELA, ALB, MAPK9

Link: http://ctdbase.org/detail.go?type=chem&acc=D019308
